GO term: phosphatidylglycerol metabolic process
Species: Homo sapiens
Database: Gene Ontology annotations
Description: The chemical reactions and pathways involving phosphatidylglycerols, any of a class of phospholipids in which the phosphatidyl group is esterified to the hydroxyl group of glycerol. They are important constituents of cell membranes.
Identifier: GO:0046471
Synonyms: phosphatidylglycerol metabolism
Parent terms: is a glycerophospholipid metabolic process
Child terms with annotated genes: phosphatidylglycerol biosynthetic process (6); cardiolipin metabolic process (9); phosphatidylglycerol catabolic process (2); phosphatidylglycerol acyl-chain remodeling (9)
Aspect: biological process
Evidence codes: IBA biological aspect of ancestor; IDA direct assay; IEA electronic annotation; ISS sequence or structural similarity

Genes annotated directly (7):
- ABCA3 (ATP binding cassette subfamily A member 3): involved in, ISS; IEA
- PLA2G10 (phospholipase A2 group X): involved in, IDA PMID:12359733; IBA; IEA
- PLA2G15 (phospholipase A2 group XV): involved in, IDA PMID:29724779
- PLA2G1B (phospholipase A2 group IB): involved in, IDA PMID:1420353; IBA
- PLA2G2D (phospholipase A2 group IID): involved in, IBA; IEA
- PLA2G2E (phospholipase A2 group IIE): involved in, IBA; IEA
- PLA2G3 (phospholipase A2 group III): involved in, IDA PMID:28947740

Genes annotated directly: involved in, IBA (5):
OC90, PLA2G2A, PLA2G2C, PLA2G2F, PLA2G5

Further genes annotated to more specific terms (20):
PLA2G4F, PLA2G4A, LCLAT1, CDS2, PTPMT1, LPCAT1, HADHA, PGS1, GPAM, CRLS1, LPCAT4, PLA2G6, SERAC1, PLA2G4D, PLA2G4B, PLB1, TAFAZZIN, TAMM41, LPGAT1, PNPLA8
